# PD230581

Organism: Homo sapiens
Source: Probes & Drugs

Targets (6):
- KMT2A (lysine methyltransferase 2A): biochemical pActivity 4.45
- MEN1 (menin 1): biochemical pActivity 4.45
- NPC1 (NPC intracellular cholesterol transporter 1): biochemical pActivity 5.9
- POLB (DNA polymerase beta): biochemical pActivity 4.4
- RAB9A (RAB9A, member RAS oncogene family): biochemical pActivity 6.3
- RXFP1 (relaxin family peptide receptor 1): biochemical pActivity 5.0
